Organism: Danio rerio
Source: Gene Ontology annotations
Aspect: biological process
Evidence codes: IBA biological aspect of ancestor

Genes annotated directly (1):
- atp7b: involved in, IBA

GO term: copper ion export
The directed movement of copper ions out of a cell or organelle.
Identifier: GO:0060003
Synonyms: copper export
Parent terms: is a copper ion transmembrane transport
